Pathway: Hedgehog
Organism: Homo sapiens
Source: INOH, ConsensusPathDB

Genes (72):
- KIF3A (kinesin family member 3A)
- PSMC4 (proteasome 26S subunit, ATPase 4)
- CDKN1B (cyclin dependent kinase inhibitor 1B)
- PRKACB (protein kinase cAMP-activated catalytic subunit beta)
- PSMD12 (proteasome 26S subunit, non-ATPase 12)
- PRKAR1A (protein kinase cAMP-dependent type I regulatory subunit alpha)
- PSMA1 (proteasome 20S subunit alpha 1)
- PSMD7 (proteasome 26S subunit, non-ATPase 7)
- DHH (desert hedgehog signaling molecule)
- PTCH1 (patched 1)
- CDKN1A (cyclin dependent kinase inhibitor 1A)
- PTCH2 (patched 2)
- PRKAR2A (protein kinase cAMP-dependent type II regulatory subunit alpha)
- CDKN2C (cyclin dependent kinase inhibitor 2C)
- PRKACG (protein kinase cAMP-activated catalytic subunit gamma)
- SKP1 (S-phase kinase associated protein 1)
- PSMD13 (proteasome 26S subunit, non-ATPase 13)
- CDKN2B (cyclin dependent kinase inhibitor 2B)
- PSMA4 (proteasome 20S subunit alpha 4)
- GRK2 (G protein-coupled receptor kinase 2)
- PSMB5 (proteasome 20S subunit beta 5)
- BTRC (beta-transducin repeat containing E3 ubiquitin protein ligase)
- PSMA3 (proteasome 20S subunit alpha 3)
- PSMD9 (proteasome 26S subunit, non-ATPase 9)
- PSMB4 (proteasome 20S subunit beta 4)
- IHH (Indian hedgehog signaling molecule)
- PSMB9 (proteasome 20S subunit beta 9)
- PRKACA (protein kinase cAMP-activated catalytic subunit alpha)
- FBXW7 (F-box and WD repeat domain containing 7)
- PSMB7 (proteasome 20S subunit beta 7)
- PSMD3 (proteasome 26S subunit, non-ATPase 3)
- PSMB1 (proteasome 20S subunit beta 1)
- SMO (smoothened, frizzled class receptor)
- PSMB8 (proteasome 20S subunit beta 8)
- PSMD2 (proteasome 26S subunit ubiquitin receptor, non-ATPase 2)
- CUL1 (cullin 1)
- GSK3B (glycogen synthase kinase 3 beta)
- PSMD6 (proteasome 26S subunit, non-ATPase 6)
- CREBBP (CREB binding lysine acetyltransferase)
- PSMD4 (proteasome 26S subunit ubiquitin receptor, non-ATPase 4)
- PSMC3 (proteasome 26S subunit, ATPase 3)
- PSMD5 (proteasome 26S subunit, non-ATPase 5)
- PSMC1 (proteasome 26S subunit, ATPase 1)
- CDKN2A (cyclin dependent kinase inhibitor 2A)
- PSMD11 (proteasome 26S subunit, non-ATPase 11)
- HHIP (hedgehog interacting protein)
- GLI1 (GLI family zinc finger 1)
- PSMB3 (proteasome 20S subunit beta 3)
- SHH (sonic hedgehog signaling molecule)
- PSMA7 (proteasome 20S subunit alpha 7)
- CDKN1C (cyclin dependent kinase inhibitor 1C)
- PSMC2 (proteasome 26S subunit, ATPase 2)
- PSMB10 (proteasome 20S subunit beta 10)
- GLI3 (GLI family zinc finger 3)
- GLI2 (GLI family zinc finger 2)
- ARRB2 (arrestin beta 2)
- PRKAR2B (protein kinase cAMP-dependent type II regulatory subunit beta)
- PSMB2 (proteasome 20S subunit beta 2)
- CDON (cell adhesion associated, oncogene regulated)
- PRKAR1B (protein kinase cAMP-dependent type I regulatory subunit beta)
- PSMC5 (proteasome 26S subunit, ATPase 5)
- EP300 (EP300 lysine acetyltransferase)
- CDKN2D (cyclin dependent kinase inhibitor 2D)
- PSMA2 (proteasome 20S subunit alpha 2)
- PSMA6 (proteasome 20S subunit alpha 6)
- PSMD10 (proteasome 26S subunit, non-ATPase 10)
- PSMD8 (proteasome 26S subunit, non-ATPase 8)
- BOC (BOC cell adhesion associated, oncogene regulated)
- PSMB6 (proteasome 20S subunit beta 6)
- PSMA5 (proteasome 20S subunit alpha 5)
- HHAT (hedgehog acyltransferase)
- PSMD1 (proteasome 26S subunit, non-ATPase 1)
